Organism: Mus musculus
Source: Enrichr library MGI Mammalian Phenotype Level 4 2024
Set type: genes associated with a phenotype
Resource: http://www.informatics.jax.org/

Genes (15):
Ank1, Cbx4, Crkl, Fgfr2, Foxn1, Ikzf1, Il13ra1, Kat6a, Tbx1, Ptpn6, Ripply3, Rpl22, Snrnp40, Twsg1, Zeb1

Set: Abnormal Thymus Development MP:0000704
